Set: HIST1H1T
Species: Homo sapiens
Database: Harmonizome dataset Pathway Commons Protein-Protein Interactions
Description: histone cluster 1, H1t. Histones are basic nuclear proteins responsible for nucleosome structure of the chromosomal fiber in eukaryotes. Two molecules of each of the four core histones (H2A, H2B, H3, and H4) form an octamer, around which approximately 146 bp of DNA is wrapped in repeating units, called nucleosomes. The linker histone, H1, interacts with linker DNA between nucleosomes and functions in the compaction of chromatin into higher order structures. This gene is intronless and encodes a member of the histone H1 family. Transcripts from this gene lack polyA tails but instead contain a palindromic termination element. This gene is found in the large histone gene cluster on chromosome 6. [provided by RefSeq, Jul 2008] (NCBI Entrez Gene Database, 3010)
Link: http://www.ncbi.nlm.nih.gov/gene/3010
Set type: interacting protein
Association: protein-protein associations from low-throughput or high-throughput protein-protein interaction data
Measurement: association by data aggregation

Genes (216):
MYH9, ILF2, HSPD1, HNRNPA1L2, FUS, CACNA1S, H2AX, TGIF2LY, KPNA4, UBC, ALDOA, CBL, CALR, TTN, MYH10, PABPC4, PTBP1, H2AC13, HNRNPC, MYL12A, YWHAE, ACTG1, SLC25A3, PTMA, SYNCRIP,
HSP90AA1, HNRNPA1, STAT1, PGAM2, H4C6, H2BC13, HSP90AB1, IKBKB, CFL1, H2BC15, H2BC14, PIK3R3, TUBA4A, SLC25A5, LMNA, TUBB, MYH13, H2BC18, RPS3, HSPA2, EIF5A, H2AC6, RPSA, MYO1C, YBX1,
NEFH, STAT2, PIK3R1, HNRNPU, NPM1, PIK3CB, MDH2, USP9X, ACTN2, EEF2, EEF1A1, PGAM1, H2BC12, DSP, HNRNPR, ELOC, KHNYN, GSK3B, TUBA1C, VIM, MARCKS, H1-3, MYH7, IFIH1, H2BC9,
PRDX6, TPM1, IGF2BP1, ACTB, NYNRIN, EEF1A1P5, H2BC5, RALY, MYH11, H2AC19, H1-1, RPL22, MYH2, MYL6, EIF5A2, MYH3, ISYNA1, KRT18, PPIA, BAG2, VASP, HNRNPD, ENO1, H2BC7, EEF1A2,
BANK1, PCBP1, PCBP2, KPNA3, ENO3, TUBB8, H2AC7, H2AC12, BASP1, CDC37, TUBB4B, SLC25A4, SPRR2E, ATP5F1A, KPNB1, IKBKG, CHUK, YWHAZ, ACTN3, HNRNPL, H2AC14, SNRPF, PXN, FLNB, H2AC25,
PRKCA, TUBA1A, PFN1, DHX9, HNRNPH2, TRIM56, HRNR, EIF5AL1, TUBB2A, CALM1, HNRNPH3, HNRNPK, RPL28, CCT5, SPRR2D, YWHAB, MIF, MYH14, H2AC20, ELOB, GAPDH, IRS4, MATR3, HNRNPH1, JUP,
ATP1A3, PGAM4, PPP1CA, STUB1, HNRNPAB, TSC2, ACTA2, RPS18, USP42, PABPC1, ACTBL2, DES, HSPA5, UBASH3B, MYL3, ADAR, SUMO1, KRT8, GTF2B, PGK1, MCCC2, PIK3R2, TP53, PIK3CA, H2BC12L,
SPRR2A, HNRNPA3, H1-2, KRT17, IRAK4, H2AJ, RBMX, ATP1A1, ATP5F1B, POU5F1, EGFR, PPP1CC, PPP1CB, MYLK2, ANKRD18A, SLC25A6, TUBB2B, ZSWIM8, ACACA, CKB, PCBP3, LDHB, YWHAH, ILF3, CEP250,
PIP, TPI1, PAICS, RPL23, YWHAQ, HNRNPA2B1, HNRNPA0, SPRR2G, SPRR2B, H2AC4, H1-0, TAF15, ENO2, YWHAG, DHX30, NHS
